cardiac muscle cell myoblast differentiation
Homo sapiens, Harmonizome dataset GO Biological Process Annotations 2023

The process in which a relatively unspecialized cell acquires specialized features of a cardiac myoblast. A cardiac myoblast is a precursor cell that has been committed to a cardiac muscle cell fate but retains the ability to divide and proliferate throughout life. (Gene Ontology, GO_0060379)

Link: http://amigo.geneontology.org/amigo/term/GO_0060379
Set type: biological process
Association: gene-biological process associations from curated gene annotations
Measurement: association by literature curation

Genes (7):
MYOCD, NRG1, RBPJ, TBXT, SRF, REST, NOTCH1
